lorlatinib
Homo sapiens, DrugCentral

Targets (12):
- FER (FER tyrosine kinase): inhibitor; mechanism of action; pIC50 8.481; kinase
- FRK (fyn related Src family tyrosine kinase): pIC50 7.28; kinase
- NTRK1 (neurotrophic receptor tyrosine kinase 1): inhibitor; mechanism of action; pIC50 7.62; kinase
- FES (FES proto-oncogene, tyrosine kinase): inhibitor; mechanism of action; pIC50 8.222; kinase
- ROS1 (ROS proto-oncogene 1, receptor tyrosine kinase): inhibitor; mechanism of action; pIC50 9.301; kinase
- ALK (ALK receptor tyrosine kinase): inhibitor; mechanism of action; pKi 9.959; kinase
- NTRK3 (neurotrophic receptor tyrosine kinase 3): inhibitor; mechanism of action; pIC50 7.337; kinase
- PTK2B (protein tyrosine kinase 2 beta): inhibitor; mechanism of action; pIC50 7.854; kinase
- PTK2 (protein tyrosine kinase 2): inhibitor; mechanism of action; pIC50 7.77; kinase
- NTRK2 (neurotrophic receptor tyrosine kinase 2): inhibitor; mechanism of action; pIC50 7.638; kinase
- LTK (leukocyte receptor tyrosine kinase): inhibitor; mechanism of action; pIC50 8.569; kinase
- TNK2 (tyrosine kinase non receptor 2): inhibitor; mechanism of action; pIC50 7.77; kinase
